Organism: Homo sapiens
Source: Harmonizome dataset PFOCR Pathway Figure Associations 2024
Set type: pathway
Association: protein-pathway associations extracted from figures in published literature
Measurement: association by literature curation

Genes (8):
- ACE2 (angiotensin converting enzyme 2)
- IRF3 (interferon regulatory factor 3)
- IRF7 (interferon regulatory factor 7)
- MAVS (mitochondrial antiviral signaling protein)
- MYD88 (MYD88 innate immune signal transduction adaptor)
- TBK1 (TANK binding kinase 1)
- TLR7 (toll like receptor 7)
- TRAF6 (TNF receptor associated factor 6)

Set: PMC11009220__F2
Interplay of aging, adipose tissue, and COVID-19: a potent alliance with implications for health (Pathway Figure Optical Character Recognition, )
Study: PMC11009220
Link: https://pfocr.wikipathways.org/figures/PMC11009220__F2.html
